Organism: Caenorhabditis elegans
Source: WormEnrichr library Anatomy AutoRIF Predicted zscore
Set type: genes predicted for the term from their co-expression with genes already linked to it

Genes (200):
abi-1, acly-2, acs-13, acs-19, acs-4, B0432.8, bath-40, C01F1.6, C06A1.4, C14B1.7, C17H12.2, C27D9.1, car-1, cbd-1, cdc-48.1, ced-3, cept-2, cey-2, cey-3, cgh-1, chl-1, chs-1, cin-4, clk-2, cpar-1,
cpb-3, cpg-1, cpg-2, cpg-3, cpn-1, csr-1, cul-3, cye-1, cyld-1, cyp-31A2, cyp-31A3, cyp-31A5, D1044.6, dab-1, dagl-2, daz-1, deps-1, dgtr-1, dna-2, dpf-5, dro-1, duo-1, efa-6, egg-1, egg-2,
egg-3, egg-4, egg-5, egg-6, elli-1, F31F6.1, F31F6.2, F31F6.3, F43D2.2, F54D11.3, F54E12.2, F55A11.7, F56C9.6, gfat-1, gfat-2, gla-3, gld-1, gld-4, gldi-2, gldi-5, glh-2, gln-5, glp-1, gyg-2, H04D03.2,
H05L14.2, him-6, hmg-12, hpo-40, hrde-1, ife-3, ima-1, ima-2, inpp-4B, K04C1.5, K09D9.12, K11H3.4, K11H3.8, K12D12.5, kca-1, klp-19, lin-41, lotr-1, M106.2, maph-1.2, marc-3, memi-1, memi-2, memi-3, mex-1,
mex-5, mip-1, mip-2, mre-11, mrp-4, mrp-7, msh-6, nefr-1, nemp-1, nos-1, npp-14, npp-9, ntl-2.2, oma-2, oops-1, orc-1, par-3, parp-1, perm-1, pipp-4P, plk-2, plk-3, pod-1, ppm-1.A, ppw-1,
prg-1, ptc-1, ptr-2, puf-10, puf-11, puf-3, puf-5, puf-8, pup-2, pygl-1, R04D3.3, R07B7.2, R10H10.7, R119.1, rad-54.L, rev-3, rga-3, rme-2, rmh-1, rml-1, rnp-8, rpn-1, rskn-1, scav-2, sel-5,
sep-1, skpo-1, slmp-1, sqv-1, sqv-2, sqv-4, sqv-5, such-1, T01C3.3, T07C4.3, T10C6.7, T19B4.5, T21B10.3, T23H2.3, T24D1.3, tbcd-1, tcc-1, tdc-1, uba-1, ubxn-3, ubxn-6, usp-4, vha-7, vit-4, vps-35,
W06B4.1, W08F4.3, wago-1, wago-4, wdr-5.3, wee-1.3, wrn-1, xnd-1, Y102A5C.5, Y41D4B.4, Y43E12A.3, Y48G1BL.5, Y53C12A.11, Y54G11A.1, Y56A3A.16, Y57A10A.31, Y59A8B.21, Y65A5A.2, Y75B12B.1, zim-3, zipt-7.1, ZK637.6, ztf-20, zwl-1, zyg-9

Set: eggshell
